Gene list: PIP(18:1(11Z)/18:3(6Z,9Z,12Z))
Species: Homo sapiens
Database: Harmonizome dataset HMDB Metabolites of Enzymes
Link: http://www.hmdb.ca/metabolites/HMDB09964
Set type: metabolite
Association: protein-metabolite associations by manual literature curation
Measurement: association by literature curation

Genes (80):
PIGF PIGY ATP11A PLCE1 PLCD3 PIK3CA PLCG1 PITPNM2 PIGC PLSCR2 PITPNM1 ATP11B PIP4P2 PIK3CD PLCG2 PIGV PLA1A PLCD1 PLSCR3 PLCB4 ATP10B PIGH INPPL1 PIGB PITPNB
ATP8B3 PLCXD3 TPTE2 PIGT ATP8B1 PLCXD1 PIGM PIK3CB ATP10A PLSCR5 PIP4P1 PLTP PTDSS2 PLCD4 INPP5D PLEKHA8 PIGO PLCH2 PIGS PLCXD2 PIGU PREX1 PITPNA PIGW ACAP1
PIK3CG ATP11C PLCH1 PTEN ATP8B2 PIGX PIGL PLCB1 ATP10D PIGQ ATP8A1 PLCZ1 ASAP1 PIGG ATP9A PLSCR1 PITPNM3 PIGZ PIGA PLSCR4 PIK3C3 PTDSS1 ATP8B4 PISD PITPNC1
PIGN PLCB3 ATP8A2 CAVIN2 PLCB2
